lactose biosynthetic process
Rattus norvegicus, Gene Ontology annotations

The chemical reactions and pathways resulting in the formation of lactose, the disaccharide galactopyranosyl-glucose.

Identifier: GO:0005989
Synonyms: lactose anabolism; lactose biosynthesis; lactose formation; lactose synthesis
Parent terms: is a lactose metabolic process; is a disaccharide biosynthetic process
Aspect: biological process
Evidence codes: IEA electronic annotation; ISO sequence orthology

Genes annotated directly (2):
- B4galt1 (beta-1,4-galactosyltransferase 1): acts upstream of or within, ISO | involved in, ISO
- Lalba (lactalbumin, alpha): involved in, IEA; ISO
